# copper cell

Organism: Drosophila melanogaster
Source: FlyBase phenotype annotations (phenotypic class, or the anatomical structure affected)

Large cell in the middle region of the midgut that is cup-shaped with long microvilli. These cells accumulate copper and secrete acid.

Genes whose perturbation gives this phenotype (7):
- lab (labial): lab<hs.PH> PMID:7907275; lab<14> PMID:7907275
- dve (defective proventriculus): dve<01738> PMID:9732270; dve<E38> PMID:9732270
- beta-Spec (beta Spectrin): β-Spec<em6> PMID:10791978
- wg (wingless): wg<l-12.Ubx.RPc> PMID:7588630; wg<l-12> (heat sensitive) PMID:7588630; wg<l-12.Ubx.RPg> PMID:7588630; 1 more
- alpha-Spec (alpha Spectrin): α-Spec<rg41> PMID:8276898
- abd-A (abdominal A): abd-A<M1> PMID:7588630
- Mad (Mothers against dpp): Mad<12> (somatic clone) PMID:23733344

Further genes annotated to more specific terms (2):
Gp93 kst

Identifier: FBbt:00005782
Synonyms: cuprophilic cell
Parent terms: is a midgut enterocyte; part of middle midgut
Child terms with annotated genes: embryonic/larval copper cell (2)
